Organism: Homo sapiens
Source: Enrichr library GeDiPNet 2023
Set type: genes associated with a disease
Resource: http://gedipnet.bicnirrh.res.in/

Genes (9):
B2M BRAF ERBB2 FBXW7 HRAS NRAS PIK3CA PPP2R1A TP53

Gene list: Ovarian Serous Cystadenocarcinoma
